Mendez-Johnson immunoneurologic syndrome
Rattus norvegicus, Alliance of Genome Resources disease annotations

A syndrome characterized by failure to thrive with poor overall growth and additional highly variable features including immune dysregulation and neurologic abnormalities that has material basis in homozygous or compound heterozygous mutation in the RNU6ATAC gene on chromosome 9q34.

Identifier: DOID:0070749
Parent terms: is a autosomal recessive disease; is a syndrome
Evidence codes: IEA electronic annotation

Associated genes (1):
- Rnu6atac (RNA, U6atac small nuclear): implicated via orthology, IEA based on RNU6ATAC (Hsa)
